microRNA set: GGUGUUA
Species: Homo sapiens
Database: miEAA, miRBase Seed family mature

microRNAs (1):
hsa-miR-4694-5p
